CCA tRNA nucleotidyltransferase activity
Xenopus tropicalis, Gene Ontology annotations

Catalysis of the reaction: a tRNA precursor + ATP + 2 CTP = a tRNA with a 3' CCA end + 3 diphosphate.

Identifier: GO:0004810
Parent terms: is a cytidylyltransferase activity; is a catalytic activity, acting on a tRNA
Aspect: molecular function
Evidence codes: IEA electronic annotation

Genes annotated directly (1):
- trnt1 (tRNA nucleotidyl transferase, CCA-adding, 1): enables, IEA
